# NME2 (NME/NM23 nucleoside diphosphate kinase 2)

Organism: Homo sapiens
Source: ChEA3 tissue library, ovary
Content: genes co-expressed with the factor in samples of this tissue

Co-expressed genes (300):
NME1, NHP2, PHB1, RPS2, FAM131C, CLPSL2, NICOL1, SMARCD2, RPL24P2, CTD-2576F9.1, COX5A, CTD-2086L14.1, RPSAP19, RPS24P8, MANEAL, HPDL, MRPL41, C19orf73, TUFM, PPDPF, SNRNP25, COX8A, EEF1A2, RPSAP17, HSPB1P2,
NME1-NME2, RPSAP39, LAGE3, PSMD6, ATP5F1E, RPL7AP66, CHLSN, OVCA2, MACROD1, RPSAP15, YIF1A, MRPL9, RPSAP53, EMC8, PSMA7, MSRB2, GCSH, RPSAP14, CTC-550B14.1, SUPT4H1, MRPL4, SLC35B2, RPS2P55, ATP5MC1, NMB,
UFSP1, TPSP2, RPSAP5, SNRPA, GADD45GIP1, KRT18, G6PD, RPL27, RP11-324J13.1, RP11-64K12.1, SNF8, RP11-77O7.1, PAXX, GRB2, H2AJ, RP11-646D13.1, RPSAP8, RPSAP66, NDUFS3, RP11-983G14.3, DCTPP1, RPL12P10, RPSAP29, ATP5MC2, SPATA2L,
BOLA1, KRT18P28, GATA3, CYCSP39, YDJC, TRAP1, PFDN4, ATP5F1AP2, AC004129.9, AP1S1, CRH, RP11-745A24.2, INAFM1, SNRPB, PHLDA2, RPL23AP48, HMBS, AC019050.1, DYNC2I2, SFXN1, RPS8P10, HSPB1P1, SLX9, MPV17L2, PTPA,
RPL7AP58, RPL7A, THOC7, SRM, NT5C, RPL8, SLC25A39, PGP, PHB1P20, MRPL12, SRSF9, TRBV20OR9-2, G6PC3, MPG, AC073900.4, UBE2T, DUSP13B, GALK1, UTP18, IRX2-DT, HSD17B10, NDUFB10, RP11-514P8.7, CLPP, KRT18P10,
RPS17, RP11-630I5.1, AC007365.4, UBE2S, RPS2P5, AURKAIP1, ETFA, RUVBL2, ZNF581, GINS2, RPL4P2, RP11-435F13.2, PSMC3, RPLP0, RHOD, RPS7P14, FDX2, RPL18, NAP1L1P3, AC104843.3, MRPS2, RAB1B, KRT18P25, PPIAP14, MRPS24,
TMEM147, AKT1S1, ENDOG, RPL7AP4, RTN4RL1, RRS1, RPS15AP1, ST6GALNAC4, CCT7, RP11-507E23.1, RPL13, METRN, PDAP1, RPL36AP39, RPL7AP6, TOMM40, HNRNPAB, HCN2, EIF4A1P4, RPS2P7, AC009245.3, RPSAP43, NDUFAB1, TMEM160, TRIM37,
TACO1, DBNDD1, EEF2, BORCS6, AC007969.5, POLDIP2, TMEM203, RPL12, LMTK3, DNLZ, MRPS34, RPSAP10, PPIAP31, MZT2B, NHP2P2, AC073072.7, TRIR, PRDX1P1, C1QBP, FOXI1, RPL12P41, FTSJ3, RPL36A, ZNRF1, RP11-107F6.4,
BTF3, SYT12, XTBD1, RP1-89D4.1, B3GAT3, RPL7AP30, RPS15AP40, EMD, RPSAP76, MICOS13, MPDU1, MRPS23, PPP1R35, BCL2L12, LSM4, MRPL11, NFKBIL1, RPL7AP11, CENPH, RPL36AP45, RP11-10G12.1, GRWD1, CNIH2, MCCC2, RPL4,
KRT18P35, C11orf98, KB-1683C8.1, HEATR6, FARSA, CNFN, NAA10, PSMB4, RPL17P43, TIMM10, PA2G4, RPL23AP96, RP11-266L9.4, RPL23AP37, SP6, RP11-1O7.1, IMPDH2, RPS2P48, RPS15, HINT2, SPMAP2, RPSAP47, CDT1, SSNA1, TLCD1,
TMEM52, RPL7AP25, RP11-621K7.1, RPL9P31, VGF, KRT32, CYP4F22, FLYWCH2, ZG16B, OXA1L, RPSA2, NELFCD, RPSAP12, MYDGF, SLC25A5P6, PRR7, NUDT2, TMUB1, CISD3, SNRPE, NME4, MRPL16, RPL10P15, RP11-283C24.2, GAL,
ATP6AP1, NABP2, EIF5A, RPL13P, MAD2L2, VPS4A, JAGN1, TMED9, WDR5, BZW2, KRT18P68, RPL35P1, PSMA4, RPUSD3, PSMD4, SLC25A10, PHB1P3, SPTSSA, NUDT8, RPLP1, AURKA, NHERF1, RPL4P1, SF3B4, EMC6
